# pulse

Organism: Homo sapiens
Source: Harmonizome dataset GeneRIF Biological Term Annotations
Set type: biological term
Association: gene-biological term associations from literature-supported statements describing functions of genes
Measurement: association by literature curation

Genes (61):
- ABCE1 (ATP binding cassette subfamily E member 1)
- ACE (angiotensin I converting enzyme)
- ACE2 (angiotensin converting enzyme 2)
- ADD1 (adducin 1)
- ADIPOQ (adiponectin, C1Q and collagen domain containing)
- ADM (adrenomedullin)
- ADRB1 (adrenoceptor beta 1)
- AGT (angiotensinogen)
- AGTR1 (angiotensin II receptor type 1)
- AGTR2 (angiotensin II receptor type 2)
- ALDH2 (aldehyde dehydrogenase 2 family member)
- APOE (apolipoprotein E)
- APP (amyloid beta precursor protein)
- AR (androgen receptor)
- ATP2B1 (ATPase plasma membrane Ca2+ transporting 1)
- AVP (arginine vasopressin)
- BMPR2 (bone morphogenetic protein receptor type 2)
- CGA (glycoprotein hormones, alpha polypeptide)
- COMT (catechol-O-methyltransferase)
- CRP (C-reactive protein)
- CST3 (cystatin C)
- CTF1 (cardiotrophin 1)
- CYBA (cytochrome b-245 alpha chain)
- CYP11B2 (cytochrome P450 family 11 subfamily B member 2)
- CYP2B6 (cytochrome P450 family 2 subfamily B member 6)
- CYP4F2 (cytochrome P450 family 4 subfamily F member 2)
- EDN1 (endothelin 1)
- EDNRA (endothelin receptor type A)
- ENPP1 (ectonucleotide pyrophosphatase/phosphodiesterase 1)
- FBLN1 (fibulin 1)
- FBN1 (fibrillin 1)
- FGA (fibrinogen alpha chain)
- GHRL (ghrelin and obestatin prepropeptide)
- GNAS (GNAS complex locus)
- GNRH1 (gonadotropin releasing hormone 1)
- GNRHR (gonadotropin releasing hormone receptor)
- HBA1 (hemoglobin subunit alpha 1)
- ICAM1 (intercellular adhesion molecule 1)
- IL6 (interleukin 6)
- KCNB1 (potassium voltage-gated channel subfamily B member 1)
- KCNMB1 (potassium calcium-activated channel subfamily M regulatory beta subunit 1)
- KISS1 (KiSS-1 metastasis suppressor)
- LCAT (lecithin-cholesterol acyltransferase)
- LEP (leptin)
- LHCGR (luteinizing hormone/choriogonadotropin receptor)
- MAPT (microtubule associated protein tau)
- MMP9 (matrix metallopeptidase 9)
- NEWENTRY
- NFATC1 (nuclear factor of activated T cells 1)
- NPPA (natriuretic peptide A)
- NPPB (natriuretic peptide B)
- P2RX4 (purinergic receptor P2X 4)
- RELA (RELA proto-oncogene, NF-kB subunit)
- RETN (resistin)
- SOCS1 (suppressor of cytokine signaling 1)
- TAC3 (tachykinin precursor 3)
- TFPI (tissue factor pathway inhibitor)
- TIMP1 (TIMP metallopeptidase inhibitor 1)
- TNF (tumor necrosis factor)
- TNFRSF11B (TNF receptor superfamily member 11b)
- TNNT1 (troponin T1, slow skeletal type)
